3-sulfino-L-alanine: proton, glutamate antiporter activity
Mus musculus, Gene Ontology annotations

Enables the transfer of a solute or solutes from one side of a membrane to the other according to the reaction: 3-sulfino-L-alanine (cysteinesulfinate) (out) + H+(in) + L-glutamate(in) = 3-sulfino-L-alanine(in) + H+(out) + L-glutamate(out).

Identifier: GO:0000514
Parent terms: is a sulfur amino acid transmembrane transporter activity; is a dicarboxylic acid transmembrane transporter activity; is a proton transmembrane transporter activity; is a neutral L-amino acid transmembrane transporter activity; is a modified amino acid transmembrane transporter activity; is a amino acid:monoatomic cation antiporter activity
Aspect: molecular function
Evidence codes: IEA electronic annotation; ISO sequence orthology; ISS sequence or structural similarity

Genes annotated directly (2):
- Slc25a12 (solute carrier family 25 (mitochondrial carrier, Aralar), member 12): enables, ISS (occurs in mitochondrial inner membrane); ISS; ISO; IEA
- Slc25a13 (solute carrier family 25 (mitochondrial carrier, adenine nucleotide translocator), member 13): enables, ISS; ISO; IEA
